Organism: Candida tropicalis MYA-3404
Source: Gene Ontology annotations
Aspect: biological process
Evidence codes: IEA electronic annotation

Genes annotated directly (1):
- YNK1 (nucleoside diphosphate kinase): acts upstream of or within, IEA

GO term: UTP biosynthetic process
The chemical reactions and pathways resulting in the formation of UTP, uridine (5'-)triphosphate.
Identifier: GO:0006228
Synonyms: UTP anabolism; UTP biosynthesis; UTP formation; UTP synthesis
Parent terms: is a nucleoside triphosphate biosynthetic process; is a pyrimidine ribonucleoside triphosphate biosynthetic process; is a pyrimidine ribonucleotide biosynthetic process; is a UTP metabolic process
